Gene list: H3K4me3_fibroblast of pulmonary artery_hg19_2
Species: Homo sapiens
Database: Harmonizome dataset ENCODE Histone Modification Site Profiles
Set type: histone modification site profile
Association: gene-histone modification site profile associations by modification of histone near gene in cell line
Measurement: histone DNA-binding by ChIP-seq

Genes (2162):
ADPRH, ATXN1L, B4GALNT1, CDHR1, CDC23, ANXA2, ANKAR, AP1S2, AK1, ARHGAP19, B4GALT6, BHLHE41, AASS, ARHGEF28, CC2D1A, VPS50, C12orf75, C5orf63, CAMTA2, ATAD5, ADK, ARID3C, ARRDC4, ALAS1, AGPAT2,
BTBD2, ARL6IP4, CALU, BAZ2B, ANKRD35, BMPR1B, ABLIM1, BTRC, ANXA3, BRINP3, CCDC77, CA11, ACVR2A, CANX, CENPA, BAG3, C16orf46, ABCB8, BBC3, CDK2AP1, CCNB1IP1, C1QL3, BHMT2, ARHGEF9, ACCS,
C1orf35, CFAP119, AIP, CAMK2N1, BMERB1, ANGPTL5, MICOS13, CFAP161, AZIN2, BCL7A, BLZF1, DGLUCY, ATP5MG, BSN-DT, ADSS1, ARHGEF12, ARIH1, ADAMTSL5, CD274, ATP6AP2, S1PR3, LINC02693, CCDC82, AKTIP, C15orf61,
ALS2CL, BMP4, C11orf58, CDCA3, BBOF1, ARHGEF25, CCT6A3P, NOPCHAP1, ABCC3, DNAAF19, AAMDC, BTN3A3, ATP1B2, ATP6V1E1, CFAP20, BEX4, ATG2B, APPBP2, ANKRD39, ABCC6P2, ASB8, CAMKK1, B3GNT2, ARMCX5-GPRASP2, ALDH1B1,
CABYR, CFAP70, APOE, C14orf93, ABHD5, CBLN2, BZW1, C2CD2, ANKRD36, AIRIM, AAK1, UQCC6, ARMH3, C1orf56, APLF, ATXN7L1, ABL1, ALDH1L1, ATG101, AGBL5, ADAM28, AVPR1B, C18orf32, ATAD2, C3orf38,
CEP68, DNAI7, CFAP299, MAPDA, ACP3, ASCL1, CSTPP1, ANG, CFAP263, CDK10, CFAP36, ASRGL1, CCSER2, CDC42EP3, BBS10, AVPI1, BICD1, ALKBH6, CCDC22, ACSM3, CCDC174, BCL7C, ANKRD20A3P, ATN1, ARPC1B,
CCDC178, LINC02875, PEX39, ATE1, ADD2, ANO10, ADPRS, CD320, AMOTL2, ARHGDIG, BIN3, ANKRD49, CCNF, CCP110, ANAPC4, AFMID, AKIP1, CD58, ARHGAP17, ARID1A, CEP15, ANKRD24, ADRM1, ADAMTS9-AS2, CCDC50,
C2CD4A, BCR, CEBPA, CARD16, C19orf12, ANXA7, ACTR8, ARL6IP6, ALKBH3, ARMCX3, CCDC160, CANT1, CD2BP2, ACTN1, BAZ1B, BDH2, ANKRD17, AMDHD2, SPMIP4, CCNB1, ACO1, BBS12, BRF1, AKR1E2, CASP3,
BMP1, COA8, ARMC6, ATXN2L, ADRA2A, CCDC8, CAMK4, C1QTNF6, ATP2B4, BATF3, FIRRM, ABCB10, ADPRM, CCZ1B, ATG4A, CECR2, CA5BP1, ANAPC7, APOO, CCT3, CACTIN, CD72, ATP5IF1, BTD, ANKRD40,
BORA, CDK19, CCND1, CEP135, AXL, C1QL1, BMF, ARL4A, ARID3A, APRT, PAK6-AS1, BCO1, ADCY4, CEMIP, ADAMTS9, CDC40, ATP6V0E2, CDC45, AHCYL2, C6orf62, CCDC81, CARD6, CARNMT1, CASP4, CBL,
ANKRA2, NAXD, GPAT3, BANF1, ALG2, ABCB4, CD109, CARS2, BAG1, ATOH1, ASGR1, BCL2L11, CC2D2A, ATP5F1B, ARPC5L, ATL1, CASKIN2, C9orf85, MTRES1, C20orf144, ADAM11, BASP1, CHCT1, CAPN10, ARHGAP31,
CFAP61, TSLIG2, BCL9L, RTRAF, CDHR2, ASB1, ADAMTS14, CALB2, CCNG2, CD81, CENPV, AREG, ABCA2, POPDC1-AS1, AMN, ALDH5A1, CASC2, B3GLCT, ANK2, CEPT1, C17orf100, ADRA1A, ABT1, B4GALNT2, ATP7B,
CEP350, CCBE1, BICDL1, CENPP, CCDC175, C1R, CD2AP, ARAF, CDK9, APBA1, EPOP, APIP, AR, ARAP3, ALS2, CCNE2, FBXW10B, CACNB2, ANKS1B, CFAP298, BRSK1, C21orf58, APOBEC3C, CCDC150, CASK,
ANKRD10, ANKRD42, CCR10, CDKN1A, DOCK8-AS1, ADAMTS2, ABHD2, ARSJ, BCKDK, CERCAM, C1D, BTBD1, ARVCF, CD200, ATP13A1, CEP164, ADAP2, C5orf24, BATF2, ARHGEF18, AKT3, CEP57L1, ARSL, ACTA2, BACH2,
CDC42EP2, CCDC15, ACAP3, XTBD1, CDK14, CFAP65, CASZ1, CCDC83, ATF5, ACHE, ANAPC10, ARHGAP23, APH1B, CA12, CDR2L, ASCC2, ATP7A, ASB6, ACTN2, ATMIN, CBLB, ABCA8, CDKN2A, ADIPOR1, ANKLE2,
ARL8A, APP, BSG, CDV3, CDCA2, C12orf60, ARL2-SNX15, ACTN3, BLOC1S1, ADAMTS4, CARF, ATP5F1D, ARL8B, CIMIP6, CCDC85C, C1QL4, BTBD8, ART5, ARMC7, ADGRD2, CAT, CARD10, CCDC78, C2CD3, ACTRT3,
ASPH, ATG4D, ANKRD50, ACSF2, AQP5, C11orf65, AMZ2P1, HDIP1, C12orf43, CACNA1G, ANKRD20A1, ALDH9A1, CCDC88C, C19orf47, ANKDD1A, CCDC71, AP3S1, TRAPPC14, ATPAF2, BLOC1S2, ABCG2, CEP83, C12orf56, ATP6V0D1, CADM3,
ADCY3, BRPF1, ABI2, CAV2, C11orf87, BRF2, ALDH3A2, C1orf21, CACNA2D1, CIMIP2C, CD82, ATP2C1, CAPRIN1, ANAPC2, C3AR1, ERG28, ABTB3, CEACAM1, AMMECR1L, CCT4, AGPAT4, BDNF-AS, C10orf95, CENPT, CACHD1,
CDH4, B3GNT9, AP4S1, CD34, BARHL1, BAIAP3, ATF1, CCT5, INSYN1, AEN, CAMK2N2, ARHGAP5-AS1, CCDC51, ACOT2, AHCY, APPL1, ATM, CDC42SE2, CD248, CAMK2D, ANKRD30BL, CAMKMT, TEDC2, C1orf115, ANKRD44,
BRMS1L, BAD, CD55, CBFB, ANXA1, AK7, AGTR1, AGPS, C1RL, CDK5R2, ADO, ACSS2, ANLN, ANKS3, BBS9, ASPSCR1, ARRDC3, ABHD13, ASXL1, CCDC69, CCDC163, QNG1, MAIP1, APBA3, CEP85L,
CADM2, AGAP11, CAMK2G, ATP5MC1, B3GAT2, ADAMTS10, B3GNT4, DIPK2A, BDP1, CCDC181, ARTN, AUP1, AGO2, CEP152, AIFM2, C3orf62, ATXN7L2, C9orf43, ADGRA3, BTBD6, BPTF, CACNA1C, BTBD9, RAB5IF, ACAD9,
CFAP44, ADNP, CATSPERT, CDCP1, BCL2L13, BOLA3-DT, ACTMAP, AZI2, ANO2, AURKB, ACSL1, ATP5F1C, RMC1, AP2A1, CDC27, ART3, AGAP3, ARNT2, CADPS2, NCBP3, CAMKK2, ACVR1C, ALDH6A1, CACNG6, ANKRD36BP2,
ARHGAP26, ARMCX4, KCNJ5-AS1, C17orf107, ARL5C, ADAMTS6, C9orf163, AFAP1, ARL4C, ARHGDIB, ABHD17B, AGK, C3, ANK3, CEP44, CASD1, CCDC171, BLOC1S1-RDH5, ARHGEF26-AS1, ATG14, ADD1, ASB13, ACOX1, CEP295, ARL3,
ABLIM2, JHY, BAG4, CHLSN, RTL10, ARSD, ARPP19, APEH, ACOX3, BAK1, TOP6BL, CBX1, C1GALT1, APLP2, CENPE, ASAP3, ATF4, ATP5MF-PTCD1, CEP78, C14orf39, CCDC28A, AAR2, C9orf78, TMEM250, ARSK,
CAST, CATSPER2P1, CDH10, MCUB, BACE1, ABCE1, ACTG1, APBB1, ATP5MC2, CALR, CDKL4, BCL2L1, ACP1, APOOL, LY6S-AS1, AP1AR, ADCY6, ARPC4-TTLL3, BHLHA9, CEP19, CABLES2, CBS, ADAMTS1, CALR3, CDH13,
ARAP2, ATOH8, ACAT2, ACIN1, CELSR2, BTBD19, BCAS3, ACVRL1, ADAMTS15, BAALC, CDC42EP1, APCDD1, ATOX1, AFG3L2, CCDC102A, MYG1, CDIN1, CDKN1C, ARHGEF10L, CCDC62, BTN1A1, ANXA2R, CETN3, C9orf50, BBS4,
APOBEC3F, FAM174C, ALCAM, BTBD10, C19orf25, AP5M1, TIMM29, BNC1, AQP3, ARFGAP2, ARID3B, TMEM267, ATP6V0A1, ARID2, BRWD1-AS1, CCNO, CCNJ, CCDC25, CENPU, CEBPB, AVPR2, CA7, FAAP100, CAD, CFAP68,
ALDH3B1, CCDC71L, CCNK, CAPZA2, ANO6, AGBL2, C6orf141, CCDC157, ACYP2, CCNL2, C7orf25, BEND4, ASXL2, ANGPTL2, AANAT, BCS1L, ANKRD31, ABCA7, ATF6B, CACNA1A, ADCY1, BCL2A1, AURKA, CCNG1, SLF1,
AKIRIN1, ASXL3, BET1L, CA2, ANKRD45, CCDC7, CD63, GPAT4, CENPL, C8orf33, BACC1, CFAP221, CCDC121, APOBEC3D, CD8A, A4GALT, CBX2, ALG11, CFAP300, BIVM, AKAP7, BMPR2, ARL17A, AP1S3, CEP95,
CYREN, BAG5, ACTL10, BAZ2A, ADCY5, C8orf76, BFAR, APOL2, CD9, CACNB4, B3GNT5, CADM4, ARIH2, CELSR1, CDC14B, CCDC134, AHI1, CLBA1, ADAT3, AMOT, ARHGEF17, DEMA1, BTN2A1, AKR1C1, CARHSP1,
CFAP90, ADGRL4, B3GALT4, CAB39, BDKRB1, CCDC137, RIOX1, ASNS, ARSG, CDC42SE1, ACAD8, DNAAF8, ATP8B1, ARMC5, CALCRL, CFAP43, CFAP210, AQP11, ALDOC, BMI1, ARF4, ACOT8, C1QTNF4, AFF1, ANKRD1,
ARID5B, ATP2A1, ABCB7, AK8, ANO8, ABCD4, C8orf58, CDC37L1, ASB5, C11orf96, CDCA4, SPINDOC, ACSS1, ALAD, BIRC3, BMP6, TMEM121B, AHSA2P, ARF5, ACSS3, CFAP97D1, BUB1, CDC6, ASF1A, ATP6V0B,
APMAP, CCM2, AUTS2, CBX3P2, AMPD3, ACAD10, B3GNT8, BLOC1S3, ANKRD54, C19orf48P, CAPN7, BAIAP2L1, AFAP1L2, BCL3, HDHD5-AS1, BOLL, ATP6V1F, ARL6, ATOH7, BCAP29, PALM2AKAP2, C11orf24, ADGRB2, TMEM132E-DT, ARL16,
ATP8A1, ACD, ABCC6, CDIPT, CDK17, BST1, NDUFAF8, APOBEC3G, DNAAF9, ARHGAP5, CACNA1S, C1S, BACE2, CEP85, ANKRD34B, ARL9, C19orf53, C3orf18, ADAMTSL1, COXFA4L3, BCL11A, C5orf15, ABL2, C16orf86, BANK1,
ARHGEF3, BAHD1, ABHD3, C5orf52, BCAP31, CCT7, ASAH1, ACADL, ATG5, CD99L2, BCAT1, ANKRD18DP, AMIGO1, CCNA1, ARMC2, CEBPD, CDKL2, CCDC38, CENPN, CENPB, AMOTL1, CCNB2, ABI3BP, CBLL1, BHLHE22,
APC, CCPG1, CRYBG1, CCNT1, CAGE1, BNIP2, CCKAR, ARMCX2, BCL2L12, BIRC6, B3GALNT2, CDH24, CDC34, ALG10, ATP6V1D, ABCC1, SPRING1, ATP13A2, ALDH18A1, B4GALT5, ACOT13, CERS1, ACSL3, ATG4B, LIAT1,
CASP7, ATP10A, CDC42, AIDA, AKAP11, CCDC73, CEP290, AMER1, ARG2, ATG3, CERS6, ARPIN-AP3S2, ADAM17, CAND2, ARHGAP11B, CDS2, CFAP57, BEND3, BLVRA, BAG2, CDC25A, ATXN2, BCL2L10, ACBD3, CEP72,
CEP55, CERS4, FAM241B, ZNG1E, YWHAH-AS1, BCL10, BABAM1, ARL4D, BRINP2, ANKRD27, ARFGEF2, ACTR2, ATP8B3, C2orf68, ATP5MF, BROX, KYAT1, ALMS1, KYAT3, NAXE, C8orf44-SGK3, AGL, ABCC5, CBX3, CD83,
APAF1, ALDH4A1, C3orf70, AMACR, CBR4, C1QTNF2, ACTB, ABHD6, ANGPTL4, CDC123, ATP5PO, ANAPC1, CCNI, AFF4, AP4M1, GON7, CAPNS1, CEP170B, ACRBP, ATF7IP, BCL6, ANKHD1, B3GALT6, HIKESHI, AMER2,
CCDC124, CD14, CENATAC, CES2, ATP9A, CENPM, C2CD4D, ACADVL, ALPK1, TEDC1, ARHGAP12, CENPBD1P, ASH2L, B3GALT2, AK3, ALG12, ACTR1B, BCAR1, ALG3, ANTXR1, ASAP2, BCOR, COQ8B, CDKN2C, ARHGAP44,
AGAP1, ARID4B, GOLM2, ACBD6, ADAM10, CDC16, CALY, CDC20B, ADGRL2, ALDH16A1, C1orf74, MTNAP1, ARL6IP5, APOD, CACNA1D, ATG13, BMPR1A, CDO1, ANKRD13C, ARL2, ACADM, CD40, ADPGK, GPRASP3, ANKRD16,
CDH2, ADAMTS7, CALD1, ASNSD1, ATP2A2, CDK5RAP2, ALDH2, AGBL4, BAZ1A, ADGRB3, DRC2, ACP6, CCSER1, LTAP1, CAPZB, C8orf48, ABHD17C, ACBD7, ALG14, CDKN2B-AS1, ABCA6, APOC1, CACYBP, AP4E1, BLOC1S4,
AARSD1, ARHGDIA, CCNL1, CALM1, C11ORF48, ASB16-AS1, CEP126, ANKRD13B, BCAR3, CENPW, C8G, MISO1, IFTAP, BTN2A3P, APOL1, BIN1, AARS1, ARL15, BNIP3L, CAPS2, B4GALT7, CCDC169-SOHLH2, C3orf52, AMIGO3, ACER2,
C3orf36, COQ8A, BTBD3, ANKRD52, ARHGAP33, BIRC5, CBARP, ATP2A3, CFAP418, CDK5RAP3, BCHE, ARGLU1, CBX5, ATP10D, ANAPC11, ADORA2B, CDKN2B, ANOS1, ABCF3, CFAP46, CEP63, PGGHG, BLM, TWNK, AHDC1,
ACOT4, CEBPZ, BBS7, CAAP1, CASP6, BOD1L1, ABCD3, B2M, ACTR3, ADM2, AUNIP, AKR7A3, C1orf54, ARHGAP42, ABCA9, AMZ2, LINC02872, API5, TCIM, ATP6V1H, ACP2, AHNAK2, CCDC146, CCDC136, CAB39L,
BLOC1S5, ATP8A2, ATP5PF, CABIN1, BRK1, CAPN15, BTG4, TMEM266, PRXL2C, ASIC1, BTC, BBLN, BORCS7, BRD9, CARS1, FIMP1, ACER3, FAM120A2P, ARHGEF1, ATF7, ALOX15B, ASTE1, CCDC3, B9D1, CDK2,
ARHGAP6, BAIAP2, CBLN3, AP3M1, C1QBP, ABHD8, CDKN3, CDH18, ABCG1, BRAT1, ATP9B, FSAF1, C11orf91, ADAMTS5, AGTPBP1, ARL1, ASPHD1, CCDC159, BECN1, CAMSAP2, CCDC144BP, ANKRD63, CEP112, C16orf95, CALM3,
AEBP1, ANKRD26, LINC02897, CDK18, AP2M1, BPNT1, ANKS6, CDON, B3GALNT1, ARNT, CENPS, AP1B1, ACAT1, ANKS1A, AADAT, CCDC87, IRX2-DT, ALX1, ALKBH1, ARMH4, CARD8, DORIP1, ANAPC13, ABTB1, CDCA7L,
CCDC110, ADGRG2, CDH12, CFAP276, ARL14EP, CACFD1, BPGM, C1orf53, ACTR5, AGMAT, SLIRP-OT1, GRK2, ACTN4, AFAP1L1, ATG16L2, CCDC39, ABHD12, ACVR1B, ATP8B2, CEP57, CCDC97, AP1M1, C7, ALG5, AGPAT3,
HPF1, ATG12, C4orf33, BAP1, CCAR2, ARPC1A, C9orf40, ATG4C, C1orf122, ADGRF3, B4GALNT4, BMP2, CDC42BPA, C1orf198, ZNG1B, GATD3, CPAP, B3GAT3, CCDC144CP, BUB3, CEP89, ALG6, AMN1, CCNDBP1, AK5,
BZW2, AAAS, ALG9, C1QTNF1, ANGPT1, CD38, BAMBI, FERRY3, ANP32E, ATP5MC3, ADAMTS12, CD44, BARX2, ADAMTS3, ATP6V0E1, BNIP3, BSCL2, BRPF3, CCT2, ADAM23, ADAMTS17, AVL9, CDK5RAP1, ABI1, ADCK5,
ACTR10, AP3B1, C9orf72, ART4, C1orf174, YJU2B, AP2S1, ABHD10, CEP162, CDC5L, ATR, SPOUT1, CCNYL1, ATP1A1-AS1, ACLY, CCDC86, CCNC, BCL2L2-PABPN1, ACBD5, C14orf132, BARD1, TRMO, ATP6V1C2, B4GALNT3, BSN,
CENPC, ARHGEF39, ALG13, BABAM2, BARHL2, CFAP52, FAAP20, B9D2, CDKN2AIP, CCDC112, C2orf69, ARFRP1, AGPAT5, HOATZ, AMDHD1, CDC7, ABLIM3, CENPI, C1RL-AS1, BTF3L4, ANKMY2, POLR1G, PRMT2IP, ADAP1, AFF2,
ANP32A, ASH1L, ALKBH8, CEP70, ATP11B, CC2D2B, ALOX15P1, PAXX, APLP1, CYBC1, BTAF1, ABHD1, AKAP8L, ANKHD1-EIF4EBP3, ACSF3, ARHGAP22, ARFIP1, ADD3, CCS, NICOL1, ANGPT2, ABTB2, ARHGAP24, CARD19, CFAP58,
ATP6V1G2, CDK2AP2, BNIP1, CCZ1, CCDC74A, CCDC68, ARHGEF2, ATPAF1, ANKRD11, VSIR, ACY1, CCDC32, ADRA1D, AP3M2, ANKRD29, ARL5B, ATP6V0C, BNC2, ATP5F1A, AOX1, CFAP77, ARV1, CD68, ANXA11, ARMC8,
ACSL6, CERK, DMAC2, KICS2, ACTL6A, ATXN7L3, CALCB, SNHG28, ATP11A, ADISSP, ALG1L1P, APCDD1L, ATXN7L3B, BLOC1S6, APEX1, ACYP1, ACTR1A, BTF3, C7orf57, CALM2, AGA, CDYL2, CCND2, CDT1, AGO3,
CCDC74B, AGPAT1, BRD7, AGRP, ATAD2B, TRIR, APOLD1, ALKBH5, CCDC57, CATSPERG, BGN, ABCD1, ANKIB1, BET1, CCDC107, CCDC85B, CDC26, CCDC47, BRCA2, AHNAK, BCKDHB, ABCG4, CA14, CDKN2A-AS1, CBX6,
CATSPERD, ASB3, BTN3A1, ARSA, BEX1, AGRN, CCDC180, C15orf40, CDC37, ADGRL1, ADAR, C4orf46, SAMTOR, AMPH, ABHD15, CCDC28B, AFTPH, BLVRB, VMA22, ALDH1A2, CDADC1, ASCC3, CDH5, ALG1, BLOC1S5-TXNDC5,
BEX2, AKT1S1, ABHD17A, BOD1, CELF4, ATXN10, QTGAL, DMAC2L, CFAP53, ADAM9, CEP120, REX1BD, CDC25C, CELSR3, CD160, ZFTA, CBR1, BOLA1, ARFGEF1, CDK6, ODAD2, CALCOCO2, ATP5PB, CEP104, C5orf34,
CASC15, ACAA2, CCDC106, ARMC3, CDCA8, ARHGEF40, APOL6, HAPSTR1, ABHD14B, ACTR6, ARRB1, BOP1, BAHCC1, ATP6V1B2, ARHGAP1, BYSL, C17orf58, ADAM22, CACTIN-AS1, CDKAL1, EPCIP-AS1, BMP2K, ANKRD53, ACVR1, LINC02908,
CASP9, GET3, CDR2, CCDC148, CAHM, ARFIP2, AEBP2, AGTRAP, SELENOH, ADIPOR2, C14orf119, CAMK1, ADARB1, ARSB, BUB1B, CDNF, BRMS1, ARPC2, FNDC11, BICC1, BHLHE40, ANP32B, ATRNL1, BRCC3, CEP192,
ARL6IP1, ARAP1, CD1D, ABCB6, ARID4A, ASB7, CAV1, ALDH1L2, ARMC10, ALDOA, CCDC122, AREL1, CCNH, CCDC167, ADA, CDKL1, CCDC24, APOBEC3B, ADSS2, CD302, MOSMO, AUH, BBIP1, CDC20, CCDC43,
AHR, CD46, APOM, ABHD18, CAPZA1, CAPN1, ATP6V1C1, CCDC169, ADCY9, BRCA1, BCLAF1, BTN3A2, BCL11B, CCDC142, GRK3, CCDC85A, ARFGAP3, ATF2, AP2A2, MRNIP, ALKBH7, CENPS-CORT, ARMCX5, SVBP, ARRDC1-AS1,
CARM1, ODR4, FAAP24, ATG2A, ARSI, CDK4, CAPN5, LINC03042, RIMOC1, BTG3, ACOT12, BRWD3, ARRDC1, INTS15, ASPM, CAP1, ADAM19, CAND1, C8orf44, ARHGEF11, AP3S2, ANTXR2, B4GALT1, CFAP410, ACADS,
ACBD4, CDPF1, B3GNT1, CENPF, IHO1, C17orf75, BBS2, C10orf67, CBX8, ADI1, ANXA5, APOA1, ADRA1B, KNL1, ATP5F1E, CDK7, ATL2, CCNJL, C18orf54, AKAP1, CAPN2, ASCC1, ARCN1, CCT6B, ATXN1,
CCT6A, BCL2, BRI3, AKR1B1, AIG1, CCDC138, CCDC170, AKR7A2, APBB2, ILRUN, AATF, STUM, AAGAB, CAMK1D, AKAP8, BEND5, HROB, ADAM33, BCCIP, ATXN7, CCDC18, CASC3, ARMH1, YJU2, ACACA,
CEP41, ADM, C3orf80, BTN2A2, C2CD4B, ARPC3, ARL10, BRME1, CCDC13, PKD1L1-AS1, CDK20, BDNF, LINC02913, BOK-AS1, CDK11B, BMP8A, ACAD11, ASS1, ADAT2, ARPIN, CBY1, CENPK, CCDC184, AGO4, ATRX,
ATXN3, AIMP2, BSDC1, BCO2, CDKL3, AP5S1, C6orf118, CCNI2, ADAT1, CDH6, CDC42EP5, CAMSAP1, ARID5A, SHLD1, ABHD4, ARHGEF5, C10orf53, CEMP1, ALKBH4, CDC73, ANKRD36B, ATF7IP2, ANKRD6, BBX, BKGD,
ABCB9, ABCA11P, CEBPG, CAPRIN2, EMSY, AKAP9, ALKBH2, BFSP1, CDC25B, ACOT11, ACTR3C, AKT2, C19orf44, BRWD1, CCDC66, CCDC117, CD164, RPP38-DT, CA5B, C22orf39, ATRN, C1orf50, ATG9A, ARL13B, ANKRD12,
ACOX2, AACS, CDC42BPB, ANKH, CD47, BANP, ATP6V1G1, ANKFY1, LINC01621, CBR3, CCDC14, PHAF1, ATP6AP1, ALOXE3, AXIN1, ARHGEF7, C21orf91, CFAP184, ADGRD1, BRI3BP, BRD3, BORCS7-ASMT, CPLANE1, AKAP10, CDC14A,
CEP170, AP1G2, BRINP1, ABCC6P1, BIRC2, CASS4, C1orf220, ARF3, BDKRB2, AARS2, MTRFR, AKR1B15, ARFGAP1, ZNF22-AS1, CFAP20DC, ANAPC15, CA13, CDK5R1, ATG16L1, CCDC61, C11orf68, SMIM29, BHLHA15, AAMP, C22orf46P,
CEP250, BRIX1, ACSL4, ANKEF1, AGGF1, C19orf38, ARHGAP29, ADAM12, CETN4P, AK2, CAMLG, ANKMY1, ATRAID, C1orf216, C1orf52, AMPD2, CDK15, BMP3, ANKLE1, CCAR1, BMAL2, SHFL, CERKL, ABRACL, AASDH,
CARINH, ARHGAP21, AXDND1, ACOT9, AJM1, ANKRD13D, AP1S1, CENPH, ADH5, CADM1, PCOTH, CD276, B4GALT2, ASAP1, BCL6B, ARHGEF26, ANKRD46, BMS1, AHCTF1, BIK, B4GALT3, ANKRD9, CACUL1, ARMCX6, BOK,
SNHG32, AK4, ACAA1, CCDC127, AP2B1, CDCA7, C20orf96, ALYREF, ATRIP, ABHD14A, BCKDHA, CCDC102B, RLIG1, MIX23, ACE, ANO3, ARF6, AOPEP, BID, C2orf15, C22orf23, CAPG, TMEM268, APPL2, C2CD2L,
AP1G1, ABHD14A-ACY1, AGFG1, CACNG8, CDK13, STMP1, BEST4, ATG7, CLMB, CABLES1, ATP1A1, ATF3, ACTR3B, ALG10B, CD59, BCAM, CACNB1, CCDC80, BMPER, C6orf89, ABCF2, AP3D1, ARFGEF3, ANGEL1, CALCOCO1,
METTL26, AKT1, C2orf42, ODAD3, ADGRA2, CDK16, CA3, BLCAP, ARIH2OS, ATP1B1, ADHFE1, VPS35L, CCDC186, AHSA1, MIR1915HG, ZNG1A, ADRB2, APLN, CASP10, CENPQ, ADSL, ATP1B3, ADCK1, ADNP2, BAX,
CA8, ARRB2, AGFG2, ARHGAP11A, AZIN1, ADCK2, ATP5PD, AIMP1, RMP64, CELF1, CACNA2D3, BEND6, ATP5MJ, CDKL5, CDK11A, ANKRD33B, BRAF, ALDH7A1, C5orf22, ABCA5, FMC1, BCL7B, CDIP1, ARMC1, BTBD7,
BRD8, CCDC6, CELF6, ATIC, MACIR, AS3MT, CCDC9B, APBB3, BEAN1, CDH9, ZNG1C, CACNA1B, APEX2, PIERCE1, CCDC93, AASDHPPT, ARL2BP, ARPC5, CCDC92, ASTN2, CDC42EP4, ABCD2, BORCS6, CDK12, C19orf73,
RUSF1, CCT6A2P, ACADSB, CDCA5, CCDC152, CETN2, WASHC3, BCAS4, C10orf88, CDKN2D, CDK1, ARHGEF37, CEP97, ARHGAP10, ADGRG6, ACAP2, DCPH1, BUD31, CECR7, CARNS1, AURKAIP1, BCL2L2, BCDIN3D, C12orf57, ATF6,
FAM241A, C2CD5, ANKRD37, ODAD1, ATG10, AKAP5, AXIN2, C8orf82, ARID1B, ACVR2B, ATP6V0A2, AJUBA, CFAP206, ARL5A, DEPP1, CCND3, BRSK2, APTX, CZIB, ANKRD18A, BMAL1, ANKRD28, ARHGAP18, BCL9, CCDC12,
ANXA6, CDKN1B, CDK5, ADGB, CDA, ATL3, ADAMTSL4, CCDC9, AP5Z1, ACOT7, CAP2, ANGEL2, INTS13, BBS5, PEAK3, C11orf71, ATAD3A, CBX4, ATP6V0CP3, CCNA2, BTG1, AKR7L, ASPHD2, C1orf159, RBIS,
ALG8, ARHGAP4, ASCL2, ADGRE2, PGCKA1, BRAP, AMIGO2, BAALC-AS2, ATP5ME, C6orf120, BCAT2, CACNG4, ANKRD18B, ADGRE5, AKIRIN2, CD151, ABCA1, CAMTA1, CCT8, CALHM2, AVEN, BTG2, CEP131, AP4B1, CCNE1,
AMD1, ANKRD34A, RNF32-DT, C6orf52, ABAT, AK9, CACNB3, CEP76, BUD13, CAMK1G, SGF29, C8orf34, CERS5, CCDC89, CCDC42, CCSAP, ANXA4, CIMIP5, ABCA17P, CBFA2T2, CCDC126, C4orf36, CCDC34, SPACA9, ARK2N,
ARMC9, INAVA, ASF1B, CDAN1, CC2D1B, AARD, ANAPC16, CASP2, AHCYL1, BCAS2, ADAMTS19, BPHL, ANKRD19P, C2orf76, AGO1, BBS1, ABCA10, ABCC4, ATAD1, TLE5, ARHGAP19-SLIT1, CCDC88A, NKAPD1, CCL2, AIFM1,
ADAM15, ARMCX1, ANKRD13A, CBX7, B4GALT4, ASL, WDCP, AMFR, ASAH2B, BOC, ANPEP, AIFM3, BLMH, ARRDC2, CFAP69, CCDC90B, CDH11, ANO5, C6orf132, CCNT2, ATP6V1A, AQR, ANKZF1, ADORA1, CDRT15P3,
NOCT, BOLA3, AKAP13, AFG3L1P, CDK8, CASP8AP2, C1GALT1C1, CERS2, ACO2, CCDC40, CARD11, BRD1, CABCOCO1, ABCA3, ARHGEF10, ARHGAP20, APH1A, AKAP12, ALDH1A3, CDS1, BICD2, ATAD3B, ABHD11, CCDC59, POPDC1,
AP3B2, BMS1P4, ANKRD20A2P, CENPO, ABCC10, BRIP1, ARF1, AKR1A1, ARPC4, AGBL3, CATSPERE, C18ORF21
